microRNA set: Wdr25
Species: Mus musculus
Database: miEAA, miRTarBase mature

microRNAs (12):
mmu-miR-1195, mmu-miR-125a-5p, mmu-miR-125b-5p, mmu-miR-188-3p, mmu-miR-3057-3p, mmu-miR-3089-5p, mmu-miR-351-5p, mmu-miR-532-3p, mmu-miR-670-5p, mmu-miR-702-3p, mmu-miR-709, mmu-miR-875-3p
